Lithium (Li)
Rattus norvegicus, miEAA, SM2miR mature

microRNAs (10):
- rno-miR-24-3p
- rno-miR-30c-5p
- rno-miR-136-5p
- rno-let-7b-5p
- rno-miR-105
- rno-miR-221-3p
- rno-miR-144-3p
- rno-let-7c-5p
- rno-miR-34a-5p
- rno-miR-128-3p
